sodium-dependent phosphate transport
Escherichia coli K-12, Gene Ontology annotations

The directed movement of phosphate into, out of or within a cell, or between cells, by means of some agent such as a transporter or pore, by a mechanism dependent upon sodium ions.

Identifier: GO:0044341
Parent terms: is a phosphate ion transport
Aspect: biological process
Evidence codes: IEA electronic annotation

Genes annotated directly (1):
- yjbB (putative inorganic phosphate export protein YjbB): involved in, IEA
